Organism: Mus musculus
Source: Gene Ontology annotations
Aspect: biological process
Evidence codes: IMP mutant phenotype; ISS sequence or structural similarity

Genes annotated directly (2):
- Mettl13 (methyltransferase 13, eEF1A lysine and N-terminal methyltransferase): acts upstream of or within, IMP (occurs in Leydig cell) PMID:30178547
- Mst1 (macrophage stimulating 1 (hepatocyte growth factor-like)): involved in, ISS

Further genes annotated to more specific terms (6):
Spatc1l Sirt1 Adcy10 Pkia Rapgef2 Pkib

GO term: regulation of cAMP-dependent protein kinase activity
Any process that modulates the frequency, rate or extent of cAMP-dependent protein kinase activity.
Identifier: GO:2000479
Synonyms: regulation of 3',5' cAMP-dependent protein kinase activity; regulation of 3',5'-cAMP-dependent protein kinase activity; regulation of adenosine 3',5'-cyclophosphate-dependent protein kinase activity; regulation of ATP:protein phosphotransferase (cAMP-dependent) activity; regulation of cAMP-dependent protein kinase, intrinsic catalyst activity; regulation of cyclic AMP-dependent protein kinase activity
Parent terms: is a regulation of protein serine/threonine kinase activity
Child terms with annotated genes: negative regulation of cAMP-dependent protein kinase activity (2); positive regulation of cAMP-dependent protein kinase activity (4)
